Organism: Bos taurus
Source: Gene Ontology annotations
Aspect: biological process
Evidence codes: IBA biological aspect of ancestor; IEA electronic annotation

Genes annotated directly (1):
- CLN3 (CLN3 lysosomal/endosomal transmembrane protein, battenin): involved in, IEA

Genes annotated directly: involved in, IBA (4):
RHOBTB3 E1BJ64 NEDD8 SPOP

Further genes annotated to more specific terms (70):
ADRA2A, AKT1, ANXA2, APOE, ASTL, BAG6, BAK1, CAPN3, CCBE1, CDK5, CLEC3B, CSTA, CYFIP2, F12, FADD, FETUB, FGFR4, GAS1, GH1, GSK3B, GSN, HDAC2, HDAC6, IFNG, IL10,
IL1B, IST1, KNG1, LOC112442231, LRRK2, MELTF, MYH9, NKD2, NLRC4, NR1H3, NRDC, OGT, PACSIN3, PLGRKT, PRELID1, PRSS37, RCN3, RNF139, S100A10, SERPINB10, SERPINE1, SERPINE2, SERPINF2, SNX12, SPINK6,
SPINK7, SPINK9, STUB1, SUFU, SVBP, TBC1D10A, THBS1, TIMP1, TIMP2, TIMP3, TIMP4, TM4SF20, TMEM98, TNF, TNP1, TNP2, TRIM32, TSPAN15, TSPAN17, TSPAN5

GO term: regulation of proteolysis
Any process that modulates the frequency, rate or extent of the hydrolysis of a peptide bond or bonds within a protein.
Identifier: GO:0030162
Synonyms: regulation of peptidolysis
Parent terms: is a regulation of protein metabolic process
Regulates: regulates proteolysis
Child terms with annotated genes: negative regulation of proteolysis (28); positive regulation of proteolysis (36); regulation of membrane protein ectodomain proteolysis (15); regulation of peptidase activity (5); regulation of protein processing (28)
